# 18704457-Table3

Organism: Homo sapiens
Source: Harmonizome dataset GeneSigDB Published Gene Signatures
Set type: PubMedID
Association: gene-PubMedID associations by PubMedID of publication reporting gene signature
Measurement: association by data aggregation

Genes (8):
ENC1, XIAP, PTEN, THBS1, IGFBP3, GAS6, RAB4B, CXCL8

Study: PMID:18704457
Link: http://genesigdb.org/genesigdb/signaturedetail.jsp?signatureId=18704457-Table3
